Organism: Homo sapiens
Source: DisGeNET, all sources
Class: Sign or Symptom

Score 0.1 to 0.3 (15):
DRD2, TOR1A, GABRA1, GABRB3, GABRG2, KCNC1, MAPT, SCN8A, SLC2A1, JRK, SGCE, CACNA1H, NOP56, KCTD17, KCTD7

Disease: Limb myoclonus
UMLS: C4477055
